phospholipid binding
Danio rerio, Gene Ontology annotations

Binding to a phospholipid, a class of lipids containing phosphoric acid as a mono- or diester.

Identifier: GO:0005543
Parent terms: is a lipid binding
Child terms with annotated genes: phosphatidylserine binding (5); calcium-dependent phospholipid binding (42); 1-phosphatidylinositol binding (11); phosphatidylethanolamine binding (6); phosphatidylcholine binding (8); phosphatidic acid binding (4); phosphatidylglycerol binding (4); phosphatidylinositol phosphate binding (54); ceramide 1-phosphate binding (6)
Aspect: molecular function
Evidence codes: IBA biological aspect of ancestor; IEA electronic annotation; ISS sequence or structural similarity

Genes annotated directly (2):
- cptp (ceramide-1-phosphate transfer protein): enables, ISS
- prkci (protein kinase C, iota): enables, ISS

Genes annotated directly: enables, IEA (26):
- arhgap21a (Rho GTPase activating protein 21a)
- arhgap21b (Rho GTPase activating protein 21b)
- arhgap9 (Rho GTPase activating protein 9)
- hip1 (huntingtin interacting protein 1)
- hip1ra (huntingtin interacting protein 1 related a)
- hip1rb (huntingtin interacting protein 1 related b)
- mymx (myomixer)
- picalma (phosphatidylinositol binding clathrin assembly protein a)
- picalmb (phosphatidylinositol binding clathrin assembly protein b)
- psd2 (pleckstrin and Sec7 domain containing 2)
- rasa2 (RAS p21 protein activator 2)
- rasa4 (RAS p21 protein activator 4)
- si:ch211-200p22.4 (si:ch211-200p22.4)
- snap91a (synaptosome associated protein 91a)
- sptb (spectrin, beta, erythrocytic)
- sptbn1 (spectrin, beta, non-erythrocytic 1)
- sptbn2 (spectrin, beta, non-erythrocytic 2)
- sptbn4a (spectrin, beta, non-erythrocytic 4a)
- sptbn4b (spectrin, beta, non-erythrocytic 4b)
- sptbn5 (spectrin, beta, non-erythrocytic 5)
- sytl5 (synaptotagmin-like 5)
- unc13a (unc-13 homolog A (C. elegans))
- unc13ba (unc-13 homolog Ba (C. elegans))
- unc13bb (unc-13 homolog Bb (C. elegans))
- unc13c (unc-13 homolog C (C. elegans))
- wu:fj42b12 (wu:fj42b12)

Genes annotated directly: enables, IBA (16):
apoeb, epn1a, si:ch211-51c14.1, pacsin2, apoa1a, epn3b, zgc:162608, bin1a, bin1b, pacsin1a, pacsin1b, pla2g1b, nup35, syt14a, gle1, apoa1b

Further genes annotated to more specific terms (111):
amer1, amer2, anxa11a, anxa11b, anxa1a, anxa1b, anxa3a, anxa4, arap1, arap1a, arap3, arfip1, arfip2a, arfip2b, bbs5, c2cd5, cert1a, clvs2, cpne1, cpne2, cpne3, cpne4a, cpne4b, cpne5a, cpne5b,
cpne7, cpne8, cpne9, dennd1a, dennd1c, eea1, esyt1a, esyt1b, esyt2a, esyt2b, esyt3, exoc1, exoc7, farp1, fcho2, fer1l6, flii, gabarapa, gltpa, gltpd2a, gltpd2b, golph3b, golph3l, gramd2aa, gsna,
havcr2, mapkap1, nme3, opa1, pcyt1bb, phlda2, phlda3, pitpnab, pitpnb, pla2g4aa, pla2g4ab, pla2g4c, plekha8, plekhn1, rag2, rubcn, sap30l, scin, scinlb, sdc4, sestd1, si:ch211-11n16.2, si:ch211-176g13.8, si:ch211-266c8.2, si:ch73-55i23.1,
snx10a, snx10b, snx11, snx14, snx20, snx22, snx27a, spata18, syt10, syt11a, syt11b, syt13, syt17, syt1a, syt2a, syt2b, syt3, syt5b, syt6a, syt7a, syt7b, syt9a, tecpr1a, uqcc3, veph1,
vill, vps36, wdr45, wdr45b, wipi2, zfyve1, zfyve16, zfyve26, zfyve28, zfyve9a, zfyve9b
